Curated Gene Ontology annotations of one organism
Evidence codes: ISS sequence or structural similarity

sarcoplasm (cellular component, GO:0016528)
- mb (Myoglobin): located in, ISS

L-lactate dehydrogenase (NAD+) activity (molecular function, GO:0004459)
- ldha (L-lactate dehydrogenase A chain): enables, ISS

nitrite reductase activity (molecular function, GO:0098809)
- mb: enables, ISS

oxygen carrier activity (molecular function, GO:0005344)
- mb: enables, ISS

peroxidase activity (molecular function, GO:0004601)
- mb: enables, ISS

removal of superoxide radicals (biological process, GO:0019430)
- mb: involved in, ISS

Organism: Chionodraco rastrospinosus
